Organism: Homo sapiens
Source: DISEASES (Jensen lab), knowledge channel; confidence from 1 to 5

Genes annotated directly (1):
- B3GLCT (beta 3-glucosyltransferase): confidence 5, MedlinePlus

Term: Peters plus syndrome
A syndrome that is characterized by anterior chamber eye anomalies, short limbs with broad distal extremities, characteristic facial features, cleft lip/palate, and variable developmental delay/intellectual disability.
Identifier: DOID:0080201
Synonyms: Krause-Kivlin syndrome; Krause-Van Schooneveld-Kivlin syndrome; Peters anomaly-short limb dwarfism syndrome; Peters anomaly with short limb dwarfism
Parent terms: is a Peters anomaly; is a syndrome; is a Growth Disorders; is a Congenital Limb Deformities; is a cleft lip
